# IMP dehydrogenase activity

Organism: Gallus gallus
Source: Gene Ontology annotations
Aspect: molecular function
Evidence codes: IBA biological aspect of ancestor; IEA electronic annotation

Catalysis of the reaction: inosine 5'-phosphate + NAD+ + H2O = xanthosine 5'-phosphate + NADH + H+.

Genes annotated directly (1):
- IMPDH2 (inosine monophosphate dehydrogenase 2): enables, IEA; IBA

Identifier: GO:0003938
Parent terms: is a oxidoreductase activity, acting on the CH-OH group of donors, NAD or NADP as acceptor
